Set: Bowing congenital short bones
Species: Homo sapiens
Database: Enrichr library Rare Diseases AutoRIF Gene Lists
Set type: genes associated with a disease
Resource: https://amp.pharm.mssm.edu/geneshot/

Genes (14):
- C2 (complement C2)
- C3 (complement C3)
- CBLB (Cbl proto-oncogene B)
- CHAT (choline O-acetyltransferase)
- COL10A1 (collagen type X alpha 1 chain)
- FGFR3 (fibroblast growth factor receptor 3)
- FGFR4 (fibroblast growth factor receptor 4)
- LIFR (LIF receptor subunit alpha)
- MSX2 (msh homeobox 2)
- NF1 (neurofibromin 1)
- POLE (DNA polymerase epsilon, catalytic subunit)
- SALL4 (spalt like transcription factor 4)
- SOX9 (SRY-box transcription factor 9)
- TBX5 (T-box transcription factor 5)
